Gene list: Postsynaptic nicotinic acetylcholine receptors
Species: Homo sapiens
Database: Harmonizome dataset Reactome Pathways 2014
Link: http://www.reactome.org/PathwayBrowser/#/R-HSA-622327
Set type: pathway

Genes (14):
- CHRNA9 (cholinergic receptor nicotinic alpha 9 subunit)
- CHRNA4 (cholinergic receptor nicotinic alpha 4 subunit)
- CHRNA7 (cholinergic receptor nicotinic alpha 7 subunit)
- CHRND (cholinergic receptor nicotinic delta subunit)
- CHRNA5 (cholinergic receptor nicotinic alpha 5 subunit)
- CHRNA2 (cholinergic receptor nicotinic alpha 2 subunit)
- CHRNE (cholinergic receptor nicotinic epsilon subunit)
- CHRNG (cholinergic receptor nicotinic gamma subunit)
- CHRNA3 (cholinergic receptor nicotinic alpha 3 subunit)
- CHRNB4 (cholinergic receptor nicotinic beta 4 subunit)
- CHRNA6 (cholinergic receptor nicotinic alpha 6 subunit)
- CHRNB3 (cholinergic receptor nicotinic beta 3 subunit)
- CHRNB2 (cholinergic receptor nicotinic beta 2 subunit)
- CHRNA1 (cholinergic receptor nicotinic alpha 1 subunit)
